Organism: Danio rerio
Source: Alliance of Genome Resources disease annotations
Evidence codes: IEA electronic annotation

Associated genes (1):
- unc13a (unc-13 homolog A (C. elegans)): implicated via orthology, IEA based on UNC13A (Hsa)

Disease: neurodevelopmental disorder with hypotonia, epilepsy, and absent speech
An autosomal recessive intellectual developmental disorder characterized by infantile hypotonia, profoundly impaired motor and cognitive development, absent speech, and early-onset seizures that has material basis in homozygous or compound heterozygous mutation in the UNC13A gene on chromosome 19p13.
Identifier: DOID:0061252
Parent terms: is a autosomal recessive intellectual developmental disorder
